# positive regulation of pro-B cell differentiation

Organism: Xenopus laevis
Source: Gene Ontology annotations
Aspect: biological process
Evidence codes: ISS sequence or structural similarity

Any process that activates or increases the frequency, rate or extent of pro-B cell differentiation.

Genes annotated directly (1):
- nudt21.L (nudix hydrolase 21 L homeolog): acts upstream of or within, ISS

Identifier: GO:2000975
Synonyms: positive regulation of pro-B lymphocyte differentiation
Parent terms: is a positive regulation of lymphoid progenitor cell differentiation; is a regulation of pro-B cell differentiation
Regulates: positively regulates pro-B cell differentiation
